Gene list: phospholipase inhibitor activity
Species: Homo sapiens
Database: Harmonizome dataset GO Molecular Function Annotations 2025
Description: Stops, prevents or reduces the activity of a phospholipase, an enzyme that catalyzes of the hydrolysis of a phospholipid. (Gene Ontology, GO_0004859)
Link: http://amigo.geneontology.org/amigo/term/GO:0004859
Set type: molecular function
Association: gene-molecular function associations from curated gene annotations
Measurement: association by literature curation

Genes (9):
ANGPTL3 ANXA1 ANXA2 ANXA4 ANXA5 APOC1 PNKD SNCA SNCB
